ABCC1 (Homo sapiens): relations recorded in curated interaction databases

ABCC1 interacts with ALCAM (BioGRID) [PMID 35271311]; APEX1 (BioGRID) [PMID 28986522]; ARF6 (BioGRID) [PMID 34079125]; ATP2A1 (BioGRID) [PMID 34079125]; ATP5F1A (BioGRID) [PMID 22188235]; ATP6V1F (BioGRID) [PMID 22939629]; ATP6V1H (BioGRID) [PMID 22939629]; AZGP1 (BioGRID) [PMID 21988832]; BRCA1 (BioGRID) [PMID 34591612]; BSG (BioGRID) [PMID 34709727]; C11orf52 (BioGRID) [PMID 34079125]; CANX (BioGRID) [PMID 26344197]; CAV1 (BioGRID) [PMID 14627714, 34079125]; CDC42 (BioGRID) [PMID 31871319]; CFTR (IntAct) [PMID 36012204]; CLGN (BioGRID) [PMID 26344197]; CLN6 (IntAct) [PMID 30177828]; CMTM5 (BioGRID) [PMID 33961781]; COX8A (BioGRID) [PMID 34079125]; CSNK2A1 (BioGRID) [PMID 22695718]; CTDP1 (IntAct/BioGRID) [PMID 31240132]; CTDSPL (IntAct/BioGRID) [PMID 27880917]; DBT (BioGRID) [PMID 22939629]; DERL1 (BioGRID) [PMID 34079125]; DIRAS3 (BioGRID) [PMID 34079125].
ABCC1 interacts with DPP4 (BioGRID) [PMID 34709727]; ECHS1 (BioGRID) [PMID 26344197]; EEF1A1 (BioGRID) [PMID 22188235]; EIF3C (BioGRID) [PMID 22939629]; ERGIC1 (BioGRID) [PMID 34079125]; ESR2 (BioGRID) [PMID 29509190]; FASN (BioGRID) [PMID 26344197]; FKBP8 (BioGRID) [PMID 22939629]; FLOT1 (BioGRID) [PMID 22939629]; GJA1 (BioGRID) [PMID 34079125]; GJD3 (BioGRID) [PMID 34079125]; H4C1 (BioGRID) [PMID 30804502]; H4C11 (BioGRID) [PMID 30804502]; H4C12 (BioGRID) [PMID 30804502]; H4C13 (BioGRID) [PMID 30804502]; H4C14 (BioGRID) [PMID 30804502]; H4C15 (BioGRID) [PMID 30804502]; H4C16 (BioGRID) [PMID 30804502]; H4C2 (BioGRID) [PMID 30804502]; H4C3 (BioGRID) [PMID 30804502]; H4C4 (BioGRID) [PMID 30804502]; H4C5 (BioGRID) [PMID 30804502]; H4C6 (BioGRID) [PMID 30804502]; H4C8 (BioGRID) [PMID 30804502]; H4C9 (BioGRID) [PMID 30804502].
ABCC1 interacts with HLA-B (BioGRID) [PMID 33961781]; HNRNPL (BioGRID) [PMID 26344197]; HRAS (BioGRID) [PMID 30442766, 30639242]; IDH3A (BioGRID) [PMID 26344197]; KCNJ2 (IntAct) [PMID 32541000]; KLRB1 (BioGRID) [PMID 33961781]; KRAS (BioGRID) [PMID 30442766, 30639242, 34079125]; LAMP1 (BioGRID) [PMID 34079125]; LAMP2 (BioGRID) [PMID 34079125]; LAMP3 (BioGRID) [PMID 34079125]; LAMTOR1 (BioGRID) [PMID 34079125]; LGALS3 (BioGRID) [PMID 33961781]; LGALS8 (IntAct/BioGRID) [PMID 28514442]; LGALS9 (BioGRID) [PMID 31995728, 33961781]; LMAN1 (BioGRID) [PMID 34079125]; LMBR1L (BioGRID) [PMID 31073040]; LYN (BioGRID) [PMID 34079125]; MARCKS (BioGRID) [PMID 34079125]; MCU (BioGRID) [PMID 22939629]; MRPL17 (BioGRID) [PMID 22939629]; NDUFAF3 (BioGRID) [PMID 22939629]; NDUFB9 (BioGRID) [PMID 22939629]; NFS1 (BioGRID) [PMID 26344197]; NPM1 (IntAct/BioGRID) [PMID 21988832]; NR3C1 (BioGRID) [PMID 27803151].
ABCC1 interacts with NRAS (BioGRID) [PMID 30442766, 30639242]; NTRK1 (BioGRID) [PMID 25921289]; OCLN (BioGRID) [PMID 34079125]; OTULINL (BioGRID) [PMID 31056421]; PAICS (BioGRID) [PMID 26344197]; PDCD6IP (BioGRID) [PMID 22939629]; PDE2A (BioGRID) [PMID 33087821]; PDHX (BioGRID) [PMID 22939629]; PGRMC2 (BioGRID) [PMID 22939629]; PLEKHA4 (BioGRID) [PMID 31091453]; PSMC5 (BioGRID) [PMID 26344197]; PSMD2 (BioGRID) [PMID 26344197]; PTGES3 (BioGRID) [PMID 26344197]; PUF60 (BioGRID) [PMID 22939629]; RAB11A (BioGRID) [PMID 34079125]; RAB2A (BioGRID) [PMID 34079125]; RAB35 (BioGRID) [PMID 34079125]; RAB5C (BioGRID) [PMID 34079125]; RAB9A (BioGRID) [PMID 34079125]; RAC1 (BioGRID) [PMID 31871319]; RAC2 (BioGRID) [PMID 31871319]; RAC3 (BioGRID) [PMID 31871319]; RARA (BioGRID) [PMID 21988832]; RAVER1 (BioGRID) [PMID 22939629]; RHOA (BioGRID) [PMID 31871319].
ABCC1 interacts with RHOB (BioGRID) [PMID 31871319, 34079125]; RHOC (BioGRID) [PMID 31871319]; RHOD (BioGRID) [PMID 31871319]; RHOF (BioGRID) [PMID 31871319]; RHOG (BioGRID) [PMID 31871319]; RHOH (BioGRID) [PMID 31871319]; RHOJ (BioGRID) [PMID 31871319]; RHOQ (BioGRID) [PMID 31871319]; RHOU (BioGRID) [PMID 31871319]; RHOV (BioGRID) [PMID 31871319]; RND1 (BioGRID) [PMID 31871319]; RND2 (BioGRID) [PMID 31871319]; RND3 (BioGRID) [PMID 31871319]; RPN1 (BioGRID) [PMID 34079125]; RPS7 (BioGRID) [PMID 22939629]; SAFB (BioGRID) [PMID 22939629]; SEC61B (BioGRID) [PMID 32788342, 34079125]; SEC63 (BioGRID) [PMID 26344197]; SLC15A3 (IntAct/BioGRID) [PMID 30833792]; SMAD4 (BioGRID) [PMID 31932471]; STING1 (IntAct/BioGRID) [PMID 21903422]; STT3B (BioGRID) [PMID 22939629]; STX4 (BioGRID) [PMID 22939629]; STX7 (BioGRID) [PMID 34079125]; SURF1 (BioGRID) [PMID 22939629].
ABCC1 interacts with TACR1 (BioGRID) [PMID 33961781]; TGOLN2 (BioGRID) [PMID 35696571]; TMCO1 (BioGRID) [PMID 22939629]; TMEM17 (IntAct/BioGRID) [PMID 26638075]; TMEM33 (BioGRID) [PMID 26344197]; TMOD2 (BioGRID) [PMID 22939629]; TMPRSS11B (BioGRID) [PMID 34709727]; TMX2 (BioGRID) [PMID 22939629]; TRAF3 (BioGRID) [PMID 21988832]; TRIM25 (BioGRID) [PMID 29117863]; TRIM67 (BioGRID) [PMID 36215168]; UNC93B1 (IntAct/BioGRID) [PMID 21903422, 30833792]; VCP (BioGRID) [PMID 26344197]; VDAC1 (BioGRID) [PMID 26344197]; VDAC2 (BioGRID) [PMID 26344197]; VDAC3 (BioGRID) [PMID 22939629, 26344197, 31536960]; VIRMA (BioGRID) [PMID 29507755]; WDR5 (BioGRID) [PMID 33022573]; ZFPL1 (BioGRID) [PMID 34079125]; ZRANB1 (BioGRID) [PMID 35944360].